Compound: WX-132-18B
Species: Homo sapiens
Database: Probes & Drugs

Targets (15):
- TUBB (tubulin beta class I): biochemical pActivity 6.11
- TUBB2B (tubulin beta 2B class IIb): biochemical pActivity 6.11
- TUBB2A (tubulin beta 2A class IIa): biochemical pActivity 6.11
- TUBB4A (tubulin beta 4A class IVa): biochemical pActivity 6.11
- TUBA1C (tubulin alpha 1c): biochemical pActivity 6.11
- TUBA3E (tubulin alpha 3e): biochemical pActivity 6.11
- TUBB6 (tubulin beta 6 class V): biochemical pActivity 6.11
- TUBB1 (tubulin beta 1 class VI): biochemical pActivity 6.11
- TUBA3C (tubulin alpha 3c): biochemical pActivity 6.11
- TUBB8 (tubulin beta 8 class VIII): biochemical pActivity 6.11
- TUBA1B (tubulin alpha 1b): biochemical pActivity 6.11
- TUBB3 (tubulin beta 3 class III): biochemical pActivity 6.11
- TUBB4B (tubulin beta 4B class IVb): biochemical pActivity 6.11
- TUBA1A (tubulin alpha 1a): biochemical pActivity 6.11
- TUBA4A (tubulin alpha 4a): biochemical pActivity 6.11
